Organism: Homo sapiens
Source: Harmonizome dataset PFOCR Pathway Figure Associations 2024
Set type: pathway
Association: protein-pathway associations extracted from figures in published literature
Measurement: association by literature curation

Genes (9):
SMAD7, SMAD1, SMAD6, SMAD9, TAB1, ATF2, XIAP, SMAD4, SMAD5

Gene list: PMC10540449__F1
BMP signaling in the development and regeneration of tooth roots: from mechanisms to applications (Pathway Figure Optical Character Recognition, )
Study: PMC10540449
Link: https://pfocr.wikipathways.org/figures/PMC10540449__F1.html
